Organism: Homo sapiens
Source: DisGeNET, all sources
Class: Disease or Syndrome

Score 0.3 or more (3):
SLC26A4, FOXI1, KCNJ10

Score 0.1 to 0.3 (2):
- PTGDS (prostaglandin D2 synthase)
- SLC26A4-AS1 (SLC26A4 antisense RNA 1)

Score below 0.1, mostly text-mined (30):
- TPO (thyroid peroxidase)
- ALDH7A1 (aldehyde dehydrogenase 7 family member A1)
- MPZL2 (myelin protein zero like 2)
- SLC26A2 (solute carrier family 26 member 2)
- TG (thyroglobulin)
- SLC26A3 (solute carrier family 26 member 3)
- SLC5A5 (solute carrier family 5 member 5)
- DUOX2 (dual oxidase 2)
- GJB2 (gap junction protein beta 2)
- TSHR (thyroid stimulating hormone receptor)
- SLC26A5 (solute carrier family 26 member 5)
- BCHE (butyrylcholinesterase)
- DFNB14 (deafness, autosomal recessive 14)
- F11 (coagulation factor XI)
- HSPA8 (heat shock protein family A (Hsp70) member 8)
- TGFB1 (transforming growth factor beta 1)
- THRB (thyroid hormone receptor beta)
- NKX2-1 (NK2 homeobox 1)
- PAX8 (paired box 8)
- CLPP (caseinolytic mitochondrial matrix peptidase proteolytic subunit)
- SLC13A2 (solute carrier family 13 member 2)
- OTOF (otoferlin)
- DUOX1 (dual oxidase 1)
- TBC1D24 (TBC1 domain family member 24)
- PPP1R2C (PPP1R2 family member C)
- DNAJC14 (DnaJ heat shock protein family (Hsp40) member C14)
- LYPD1 (LY6/PLAUR domain containing 1)
- SLC5A8 (solute carrier family 5 member 8)
- PTCRA (pre T cell antigen receptor alpha)
- SLC13A5 (solute carrier family 13 member 5)

Disease: Pendred's syndrome
UMLS: C0271829
